LRRC39 (Homo sapiens): relations recorded in MSigDB transcription factor motif sets

LRRC39 has its expression controlled by HOXA4; IRF1; MEF2A; SREBF1.